PMC4388387-pone.0122333.s005.xlsx-270 WTG up-Lee Et Al 2007
Homo sapiens, Enrichr library Rummagene signatures

Study: PMC4388387
Set type: gene sets mined from supplementary tables of open-access papers
Resource: https://rummagene.com/

Labelled up (52):
- MAZ (MYC associated zinc finger protein)
- CADM1 (cell adhesion molecule 1)
- STARD7 (StAR related lipid transfer domain containing 7)
- RPL4 (ribosomal protein L4)
- FUT8 (fucosyltransferase 8)
- PLEKHJ1 (pleckstrin homology domain containing J1)
- COL2A1 (collagen type II alpha 1 chain)
- CXCL5 (C-X-C motif chemokine ligand 5)
- DST (dystonin)
- SULT1A3 (sulfotransferase family 1A member 3)
- SLC16A3 (solute carrier family 16 member 3)
- NEDD4L (NEDD4 like E3 ubiquitin protein ligase)
- TTLL5 (tubulin tyrosine ligase like 5)
- UQCR10 (ubiquinol-cytochrome c reductase, complex III subunit X)
- LYZ (lysozyme)
- FASN (fatty acid synthase)
- OXA1L (OXA1L mitochondrial inner membrane insertase)
- GNAZ (G protein subunit alpha z)
- FAM78A (family with sequence similarity 78 member A)
- CLASP1 (cytoplasmic linker associated protein 1)
- EFNB1 (ephrin B1)
- SLC39A13 (solute carrier family 39 member 13)
- TRIAP1 (TP53 regulated inhibitor of apoptosis 1)
- RPS9 (ribosomal protein S9)
- INIP (INTS3 and NABP interacting protein)
- PCNA (proliferating cell nuclear antigen)
- CYP2E1 (cytochrome P450 family 2 subfamily E member 1)
- AGAP1 (ArfGAP with GTPase domain, ankyrin repeat and PH domain 1)
- RPL29 (ribosomal protein L29)
- SULT1A4 (sulfotransferase family 1A member 4)
- RPL3 (ribosomal protein L3)
- SHMT2 (serine hydroxymethyltransferase 2)
- RPL10A (ribosomal protein L10a)
- DCXR (dicarbonyl and L-xylulose reductase)
- CXCL6 (C-X-C motif chemokine ligand 6)
- TXN2 (thioredoxin 2)
- CTSB (cathepsin B)
- SULT1A2 (sulfotransferase family 1A member 2)
- KHSRP (KH-type splicing regulatory protein)
- PLXNB2 (plexin B2)
- GCDH (glutaryl-CoA dehydrogenase)
- ADCY2 (adenylate cyclase 2)
- RPL7A (ribosomal protein L7a)
- COX10 (cytochrome c oxidase assembly factor heme A:farnesyltransferase COX10)
- AOAH (acyloxyacyl hydrolase)
- NFATC1 (nuclear factor of activated T cells 1)
- SULT1A1 (sulfotransferase family 1A member 1)
- MLXIPL (MLX interacting protein like)
- SLC39A4 (solute carrier family 39 member 4)
- STMN2 (stathmin 2)
- TPR (translocated promoter region, nuclear basket protein)
- HOMER2 (homer scaffold protein 2)
